# Kn-rm-nash, Liver

Organism: Mus musculus
Source: singleCellBase
Tissue: Liver

Markers, PMID 32362324 (20):
- Apoe (apolipoprotein E)
- Bcl2a1b (B cell leukemia/lymphoma 2 related protein A1b)
- Cd207 (CD207 antigen)
- Cd63 (CD63 antigen)
- Cd74 (CD74 antigen (invariant polypeptide of major histocompatibility complex, class II antigen-associated))
- Cd9 (CD9 antigen)
- Clec4b1 (C-type lectin domain family 4, member b1)
- Cx3cr1 (C-X3-C motif chemokine receptor 1)
- Cxcl14 (C-X-C motif chemokine ligand 14)
- Fabp5 (fatty acid binding protein 5, epidermal)
- Gpnmb (glycoprotein (transmembrane) nmb)
- H2-Aa (histocompatibility 2, class II antigen A, alpha)
- H2-Ab1 (histocompatibility 2, class II antigen A, beta 1)
- H2-Eb1 (histocompatibility 2, class II antigen E beta)
- H2-M2 (histocompatibility 2, M region locus 2)
- Hexb (hexosaminidase B)
- Mmp12 (matrix metallopeptidase 12)
- Ms4a7 (membrane-spanning 4-domains, subfamily A, member 7)
- Pf4 (platelet factor 4)
- Trem2 (triggering receptor expressed on myeloid cells 2)

Papers: Niche-Specific Reprogramming of Epigenetic Landscapes Drives Myeloid Cell Diversity in Nonalcoholic Steatohepatitis
